Organism: Mus musculus
Source: Mouse Genome Informatics, Mammalian Phenotype annotations of single-gene genotypes

Genes whose perturbation gives this phenotype (18):
- Amt (aminomethyltransferase): Amt<Gt(OST181110)Lex>/Amt<Gt(OST181110)Lex> PMID:22171071
- Ankmy2 (ankyrin repeat and MYND domain containing 2): Ankmy2<tm1b(EUCOMM)Hmgu>/Ankmy2<tm1b(EUCOMM)Hmgu> PMID:32702291
- Celsr1 (cadherin, EGF LAG seven-pass G-type receptor 1): Celsr1<Crsh>/Celsr1<Crsh> PMID:12842012; Celsr1<Scy>/Celsr1<Scy> PMID:12842012; Celsr1<Crsh>/Celsr1<Scy> PMID:12842012; 1 more
- Csnk2a1 (casein kinase 2, alpha 1 polypeptide): Csnk2a1<tm1Dcs>/Csnk2a1<tm1Dcs> PMID:17954558
- Fgfr1 (fibroblast growth factor receptor 1): Fgfr1<tm5.2Sor>/Fgfr1<tm5.2Sor> PMID:16421190
- Lrp6 (low density lipoprotein receptor-related protein 6): Lrp6<m10Bei>/Lrp6<m10Bei> PMID:23968836
- Map3k4 (mitogen-activated protein kinase kinase kinase 4): Map3k4<tm1Glj>/Map3k4<tm1Glj> PMID:16199873
- Mthfd1l (methylenetetrahydrofolate dehydrogenase (NADP+ dependent) 1-like): Mthfd1l<tm1b(EUCOMM)Wtsi>/Mthfd1l<tm1b(EUCOMM)Wtsi> PMID:23267094
- Myo10 (myosin X): Myo10<m1J>/Myo10<m1J> PMID:29229982
- Pkn2 (protein kinase N2): Pkn2<tm1a(KOMP)Wtsi>/Pkn2<tm1a(KOMP)Wtsi> PMID:26774483
- Ptch1 (patched 1): Ptch1<tm1Mps>/Ptch1<tm1Mps> PMID:32702291; Ptch1<wig>/Ptch1<wig> PMID:21305688
- Ptk7 (PTK7 protein tyrosine kinase 7): Ptk7<Gt(Betageo)1Matl>/Ptk7<Gt(Betageo)1Matl> PMID:15229603; Ptk7<chz>/Ptk7<chz> PMID:20704721
- Scrib (scribbled planar cell polarity): Scrib<Crc>/Scrib<Crc> PMID:10862153; Scrib<Crc>/Scrib<Crc> PMID:11707073; Scrib<Crc>/Scrib<Crc> PMID:12112872; 3 more
- Sec24b (SEC24 homolog B, COPII coat complex component): Sec24b<Y613X>/Sec24b<Y613X> PMID:19966784; Sec24b<krb>/Sec24b<krb> PMID:19966784; Sec24b<krb>/Sec24b<krb> PMID:20215345
- Slc25a32 (solute carrier family 25, member 32): Slc25a32<Gt(IST11480G10)Tigm>/Slc25a32<Gt(IST11480G10)Tigm> PMID:29666258; Slc25a32<em3Liliu>/Slc25a32<em3Liliu> PMID:35727412
- Trim37 (tripartite motif-containing 37): mul/mul PMID:21305688
- Trp53bp2 (transformation related protein 53 binding protein 2): Trp53bp2<tm1Xlu>/Trp53bp2<tm1Xlu> PMID:27447114
- Vangl2 (VANGL planar cell polarity 2): Vangl2<Lp>/Vangl2<Lp> PMID:9545534; Vangl2<Lp>/Vangl2<Lp> PMID:18296642; Vangl2<Lp>/Vangl2<Lp> PMID:23406901; 10 more

Phenotype: craniorachischisis
the most severe form of neural tube defect leaving the neural tube open from the midbrain or rostral hindbrain to the base of the spine; in mammals, craniorachischisis arises as a failure of a de novo closure event occurring during primary neurulation at the boundary of the future hindbrain and cervical spine (day 22 postfertilization in humans and E8.5 in mice); craniorachischisis totalis, the most complete form of craniorachischisis, presents anencephaly and total spina bifida together and is lethal
Identifier: MP:0008784
Synonyms: CRN
Parent terms: is a abnormal neural tube morphology
